Organism: Homo sapiens
Source: Harmonizome dataset HPO Gene-Disease Associations
Set type: phenotype
Association: gene-phenotype associations by mapping disease genes to disease phenotypes
Measurement: association by data aggregation

Genes (23):
AHI1 CC2D2A CEP164 CEP290 CEP41 CEP83 FAN1 GLIS2 IFT140 IFT172 IFT43 IQCB1 NEK8 NPHP1 NPHP4 RPGRIP1L SDCCAG8 TMEM138 TMEM216 TMEM67 TTC21B XPNPEP3 ZNF423

Gene list: nephronophthisis
An autosomal recessive disease that is characterized by a chronic tubulointerstitial nephritis that progress to terminal renal failure during the second decade (juvenile form) or before the age of 5 years (infantile form) resulting from dysfunction of ciliary proteins (ciliopathy). (Human Disease Ontology, DOID_12712)
Link: http://compbio.charite.de/hpoweb/showterm?id=HP:0000090
